Organism: Homo sapiens
Source: Harmonizome dataset GO Biological Process Annotations 2023
Set type: biological process
Association: gene-biological process associations from curated gene annotations
Measurement: association by literature curation

Genes (2):
HSP90B2P YBX2

Gene list: translational attenuation
Translational attenuation is a regulatory mechanism analogous to ribosome-mediated transcriptional attenuation. The system requires the presence of a short ORF, called a leader peptide, encoded in the mRNA upstream of the ribosome-binding site and start codon of the gene whose translation is to be regulated. Certain conditions, such as presence of the antibiotic tetracycline in bacteria or amino acid starvation, may cause slowing or stalling of the ribosome translating the leader peptide. The stalled ribosome masks a region of the mRNA and affects which of two alternative mRNA folded structures will form, therefore controlling whether or not a ribosome will bind and initiate translation of the downstream gene. Translational attenuation is analogous to ribosome-mediated transcriptional attenuation, in which mRNA remodeling caused by ribosome stalling regulates transcriptional termination rather than translational initiation. (Gene Ontology, GO_0009386)
Link: http://amigo.geneontology.org/amigo/term/GO_0009386
